F54D10.7
Caenorhabditis elegans, WormEnrichr library PPI Hubs BioGRID 2018

Set type: interaction partners of the named gene

Genes (10):
apc-11, C05C10.5, F26H11.4, F54D10.7, gad-1, ima-3, mig-5, nhr-49, slfl-5, T01B7.5
